Organism: Homo sapiens
Source: miEAA, NPInter precursor

microRNAs (6):
- hsa-mir-107
- hsa-mir-137
- hsa-mir-181d
- hsa-mir-6766
- hsa-mir-216b
- hsa-mir-181c

microRNA set: SLAMF7
